Organism: Homo sapiens
Source: miEAA, miRTarBase mature

microRNAs (16):
- hsa-miR-216a-5p
- hsa-miR-759
- hsa-miR-1909-3p
- hsa-miR-335-5p
- hsa-miR-7855-5p
- hsa-miR-4270
- hsa-miR-6836-5p
- hsa-miR-4441
- hsa-miR-4468
- hsa-miR-548c-3p
- hsa-miR-221-3p
- hsa-miR-6132
- hsa-miR-6754-5p
- hsa-miR-6722-3p
- hsa-miR-129-5p
- hsa-miR-6081

microRNA set: PHF21A
